xanthohumol
Homo sapiens, Harmonizome dataset CTD Gene-Chemical Interactions

A member of the class of chalcones that is trans-chalcone substituted by hydroxy groups at positions 4, 2' and 4', a methoxy group at position 6' and a prenyl group at position 3'. Isolated from Humulus lupulus, it induces apoptosis in human malignant glioblastoma cells. (Chemical Entities of Biological Interest Ontology, CHEBI_66331)

Link: http://ctdbase.org/detail.go?type=chem&acc=C104536
Set type: chemical
Association: gene-chemical associations by manual literature curation
Measurement: association by literature curation

Genes (26):
- ABCC5 (ATP binding cassette subfamily C member 5)
- ALPL (alkaline phosphatase, biomineralization associated)
- BCL2 (BCL2 apoptosis regulator)
- CASP3 (caspase 3)
- CASP7 (caspase 7)
- CASP8 (caspase 8)
- CASP9 (caspase 9)
- CFTR (CF transmembrane conductance regulator)
- CRYZ (crystallin zeta)
- CYP1A1 (cytochrome P450 family 1 subfamily A member 1)
- GSTP1 (glutathione S-transferase pi 1)
- GSTT1 (glutathione S-transferase theta 1)
- HMOX1 (heme oxygenase 1)
- ICAM1 (intercellular adhesion molecule 1)
- MMP9 (matrix metallopeptidase 9)
- MYL2 (myosin light chain 2)
- NFE2L2 (NFE2 like bZIP transcription factor 2)
- NQO1 (NAD(P)H quinone dehydrogenase 1)
- PARP1 (poly(ADP-ribose) polymerase 1)
- PTGS2 (prostaglandin-endoperoxide synthase 2)
- PXN (paxillin)
- S100A4 (S100 calcium binding protein A4)
- SELE (selectin E)
- TNF (tumor necrosis factor)
- TNFSF11 (TNF superfamily member 11)
- TP53 (tumor protein p53)
